Set: HS739T BREAST
Species: Homo sapiens
Database: Enrichr library Cancer Cell Line Encyclopedia
Set type: genes highly expressed in a cancer cell line relative to other lines
Resource: https://portals.broadinstitute.org/ccle/home

Genes (107):
- ADAM33 (ADAM metallopeptidase domain 33)
- ADAMTS2 (ADAM metallopeptidase with thrombospondin type 1 motif 2)
- ADAMTSL1 (ADAMTS like 1)
- ADGRA2 (adhesion G protein-coupled receptor A2)
- ALDH1L2 (aldehyde dehydrogenase 1 family member L2)
- ANKRD35 (ankyrin repeat domain 35)
- ARMC9 (armadillo repeat containing 9)
- ASPN (asporin)
- AZGP1P1 (AZGP1 pseudogene 1)
- BDNF-AS (BDNF antisense RNA)
- BGN (biglycan)
- BMPER (BMP binding endothelial regulator)
- C5orf46 (chromosome 5 open reading frame 46)
- CALHM5 (calcium homeostasis modulator family member 5)
- CARMN (cardiac mesoderm enhancer-associated non-coding RNA)
- CD248 (CD248 molecule)
- CEMIP (cell migration inducing hyaluronidase 1)
- CHRM2 (cholinergic receptor muscarinic 2)
- CLDN11 (claudin 11)
- CNN1 (calponin 1)
- CNTN3 (contactin 3)
- COL10A1 (collagen type X alpha 1 chain)
- COL8A2 (collagen type VIII alpha 2 chain)
- COX7A1 (cytochrome c oxidase subunit 7A1)
- CPXM2 (carboxypeptidase X, M14 family member 2)
- DCN (decorin)
- DNM3OS (DNM3 opposite strand/antisense RNA)
- DSEL (dermatan sulfate epimerase like)
- ELN (elastin)
- EMILIN1 (elastin microfibril interfacer 1)
- ERMN (ermin)
- FAP (fibroblast activation protein alpha)
- FGF1 (fibroblast growth factor 1)
- FIBIN (fin bud initiation factor homolog)
- FNDC1 (fibronectin type III domain containing 1)
- GALNT15 (polypeptide N-acetylgalactosaminyltransferase 15)
- GREM1 (gremlin 1, DAN family BMP antagonist)
- GREM2 (gremlin 2, DAN family BMP antagonist)
- GRIA3 (glutamate ionotropic receptor AMPA type subunit 3)
- GSC (goosecoid homeobox)
- HAPLN1 (hyaluronan and proteoglycan link protein 1)
- HOXA6 (homeobox A6)
- HOXC8 (homeobox C8)
- HSPB6 (heat shock protein family B (small) member 6)
- HSPB7 (heat shock protein family B (small) member 7)
- HTR1F (5-hydroxytryptamine receptor 1F)
- HTR2A (5-hydroxytryptamine receptor 2A)
- IGFBP5 (insulin like growth factor binding protein 5)
- IRAG1 (inositol 1,4,5-triphosphate receptor associated 1)
- ISLR (immunoglobulin superfamily containing leucine rich repeat)
- ITGA11 (integrin subunit alpha 11)
- ITGBL1 (integrin subunit beta like 1)
- KCNAB1 (potassium voltage-gated channel subfamily A regulatory beta subunit 1)
- KIF26B (kinesin family member 26B)
- KIRREL3 (kirre like nephrin family adhesion molecule 3)
- KRT33B (keratin 33B)
- KRT34 (keratin 34)
- KRTAP1-5 (keratin associated protein 1-5)
- KRTAP4-12 (keratin associated protein 4-12)
- LMOD1 (leiomodin 1)
- LOC100507165
- LOC100507632
- LOC255130
- LOC255480
- LOC729420
- LRP1 (LDL receptor related protein 1)
- LRRN4CL (LRRN4 C-terminal like)
- MAB21L1 (mab-21 like 1)
- MGARP (mitochondria localized glutamic acid rich protein)
- MIR503HG (MIR503 host gene)
- MMP19 (matrix metallopeptidase 19)
- MMP3 (matrix metallopeptidase 3)
- MRGPRF (MAS related GPR family member F)
- MXRA5 (matrix remodeling associated 5)
- MXRA8 (matrix remodeling associated 8)
- MYH1 (myosin heavy chain 1)
- MYH2 (myosin heavy chain 2)
- NAALADL1 (N-acetylated alpha-linked acidic dipeptidase like 1)
- NOX4 (NADPH oxidase 4)
- NTF3 (neurotrophin 3)
- OSR1 (odd-skipped related transcription factor 1)
- OXTR (oxytocin receptor)
- P4HA3 (prolyl 4-hydroxylase subunit alpha 3)
- PAMR1 (peptidase domain containing associated with muscle regeneration 1)
- PCDH10 (protocadherin 10)
- PKD1L1-AS1 (PKD1L1 antisense RNA 1)
- PLN (phospholamban)
- PODNL1 (podocan like 1)
- POSTN (periostin)
- PTGIS (prostaglandin I2 synthase)
- RCN3 (reticulocalbin 3)
- SAMD3 (sterile alpha motif domain containing 3)
- SGCD (sarcoglycan delta)
- SH3PXD2A (SH3 and PX domains 2A)
- SHC3 (SHC adaptor protein 3)
- SLC25A31 (solute carrier family 25 member 31)
- SMIM43 (small integral membrane protein 43)
- SSTR1 (somatostatin receptor 1)
- SULF1 (sulfatase 1)
- SYNPO2 (synaptopodin 2)
- SYNPO2L (synaptopodin 2 like)
- TBX5 (T-box transcription factor 5)
- THBS2 (thrombospondin 2)
- TNFSF4 (TNF superfamily member 4)
- TNS1 (tensin 1)
- TOM1 (target of myb1 membrane trafficking protein)
- VAT1L (vesicle amine transport 1 like)
